# dUDP biosynthetic process

Organism: Schizosaccharomyces pombe
Source: Gene Ontology annotations
Aspect: biological process
Evidence codes: IBA biological aspect of ancestor; IGI genetic interaction

The chemical reactions and pathways resulting in the formation of dUDP, deoxyuridine diphosphate (2'-deoxy-5'-uridylyl phosphate).

Genes annotated directly (1):
- tmp1 (thymidylate kinase Tmp1): involved in, IGI with SGD:S000003818 PMID:1327149; IBA

Identifier: GO:0006227
Synonyms: dUDP anabolism; dUDP biosynthesis; dUDP formation; dUDP synthesis
Parent terms: is a deoxyribonucleoside diphosphate biosynthetic process; is a pyrimidine deoxyribonucleoside diphosphate biosynthetic process; is a pyrimidine deoxyribonucleotide biosynthetic process; is a dUDP metabolic process
